Organism: Mus musculus
Source: Enrichr library MGI Mammalian Phenotype 2017
Set type: genes associated with a phenotype

Genes (10):
- Taf7l (TATA-box binding protein associated factor 7 like)
- Plin1 (perilipin 1)
- Id2 (inhibitor of DNA binding 2)
- Ppard (peroxisome proliferator activator receptor delta)
- Gcgr (glucagon receptor)
- Ptpn1 (protein tyrosine phosphatase, non-receptor type 1)
- Lpin1 (lipin 1)
- Rbl1 (RB transcriptional corepressor like 1)
- Nr1h4 (nuclear receptor subfamily 1, group H, member 4)
- Bscl2 (BSCL2 lipid droplet biogenesis associated, seipin)

Gene set: MP:0009295 decreased interscapular fat pad weight
